dr1
Homo sapiens, Harmonizome dataset GeneRIF Biological Term Annotations

down-regulator of transcription 1, TBP-binding (negative cofactor 2). This gene encodes a TBP- (TATA box-binding protein) associated phosphoprotein that represses both basal and activated levels of transcription. The encoded protein is phosphorylated in vivo and this phosphorylation affects its interaction with TBP. This protein contains a histone fold motif at the amino terminus, a TBP-binding domain, and a glutamine- and alanine-rich region. The binding of DR1 repressor complexes to TBP-promoter complexes may establish a mechanism in which an altered DNA conformation, together with the formation of higher order complexes, inhibits the assembly of the preinitiation complex and controls the rate of RNA polymerase II transcription. [provided by RefSeq, Jul 2008] (NCBI Entrez Gene Database, 1810)

Set type: biological term
Association: gene-biological term associations from literature-supported statements describing functions of genes
Measurement: association by literature curation

Genes (16):
APOA5, CTLA4, DR1, FADS2, HBG1, HLA-DRB1, HLA-DRB4, HNF1A, HNF4A, MEN1, MTTP, NEWENTRY, NR2C1, NR2C2, NR2F1, PLIN1
